# KCC4

Organism: Saccharomyces cerevisiae
Source: YeastEnrichr library PPI Hubs BioGRID 2018
Set type: interaction partners of the named gene

Genes (55):
YML096W, BOI1, JJJ3, MTW1, PHB2, PTC1, FRS1, RPP2B, RPC19, CDC14, VHR2, NNF1, ARP8, SHS1, NAP1, BUD4, RTT106, NTA1, VTS1, RAD23, DPC29, SPT8, CDC12, SCT1, CCR4,
WWM1, SEC2, NBP2, SES1, RIM11, HSL1, SWE1, ELM1, NOG1, CDC10, YKL091C, SAW1, CDC3, BNI5, NIS1, GUS1, CMR3, DRE2, PHO85, MFT1, BUD6, SIP5, GRX3, DHH1, GRX1,
HSP82, CDC11, PRS1, CRZ1, PCL1
